GO term: seed dormancy process
Species: Arabidopsis thaliana
Database: Gene Ontology annotations
Description: A dormancy process in which dormancy (sometimes called a dormant state) is induced, maintained or broken in a seed. Seed dormancy is a suspension of most physiological activity and growth in a seed, including the embryo contained therein, that can be reactivated. It often requires special conditions for reactivation, such as specific temperature, scarification, or leaching of inhibitors.
Identifier: GO:0010162
Parent terms: is a developmental process involved in reproduction; is a dormancy process; is a multicellular organismal process; is a multicellular organismal reproductive process; part of seed maturation
Child terms with annotated genes: maintenance of seed dormancy (9); acquisition of desiccation tolerance in seed (2); release of seed from dormancy (7)
Aspect: biological process
Evidence codes: IBA biological aspect of ancestor; IEA electronic annotation; IEP expression pattern; IGI genetic interaction; IMP mutant phenotype; ISS sequence or structural similarity

Genes annotated directly (27):
- DOG1 (delay of germination 1): acts upstream of or within, IMP PMID:17890372 | involved in, IBA
- HUB2 (histone mono-ubiquitination 2): acts upstream of or within, IMP PMID:17329563
- HD2B (histone deacetylase 2B): acts upstream of or within, IEP PMID:23464703
- DEP (RING/U-box superfamily protein): acts upstream of or within, IMP PMID:19947978
- NSP1 (nitrile specifier protein 1): acts upstream of or within, IMP PMID:31850033
- AT4G23050 (PAS domain-containing protein tyrosine kinase family protein): acts upstream of or within, IMP PMID:33795513
- AT3G48510 (AtIII18x5-like protein): involved in, IMP PMID:36036886
- SMP1: acts upstream of or within, IMP PMID:16504176 | involved in, IEA; IBA
- TFIIS (transcript elongation factor IIS): acts upstream of or within, IMP PMID:19150360
- AT1G29760 (Putative adipose-regulatory protein (Seipin)): acts upstream of or within, IGI with AT2G34380, AT5G16460 PMID:29203558
- RGE1 (basic helix-loop-helix (bHLH) DNA-binding superfamily protein): acts upstream of or within, IGI with ICE1 PMID:30570804; IMP PMID:30570804 | involved in, IBA
- ACBP1 (acyl-CoA binding protein 1): acts upstream of or within, IMP PMID:23448237
- HUB1 (histone mono-ubiquitination 1): acts upstream of or within, IMP PMID:12121467; IMP PMID:17329563
- ETR1 (Signal transduction histidine kinase, hybrid-type, ethylene sensor): acts upstream of or within, IMP PMID:12121467
- HDT4 (histone deacetylase-related / HD-like protein): acts upstream of or within, IEP PMID:23464703
- NSP2 (nitrile specifier protein 2): acts upstream of or within, IMP PMID:31850033
- HDA3 (histone deacetylase 3): acts upstream of or within, IEP PMID:23464703
- M10 (late embryogenesis abundant protein (M10) / LEA protein M10): acts upstream of or within, ISS PMID:10394954
- AT4G11040 (Protein phosphatase 2C family protein): acts upstream of or within, IMP PMID:25490966; IMP PMID:27288362
- AT1G27461 (uncharacterized protein): involved in, IMP PMID:36036886
- ICE1 (basic helix-loop-helix (bHLH) DNA-binding superfamily protein): acts upstream of or within, IGI with RGE1 PMID:30570804; IMP PMID:30570804
- AT2G34380 (Putative adipose-regulatory protein (Seipin)): acts upstream of or within, IGI with AT1G29760, AT5G16460 PMID:29203558
- NCED9 (nine-cis-epoxycarotenoid dioxygenase 9): acts upstream of or within, IGI with NCED5, NCED6 PMID:22171989
- SLY1 (F-box family protein): acts upstream of or within, IMP PMID:17384169
- AT5G16460 (Putative adipose-regulatory protein (Seipin)): acts upstream of or within, IGI with AT1G29760, AT2G34380 PMID:29203558
- NCED5 (nine-cis-epoxycarotenoid dioxygenase 5): acts upstream of or within, IGI with NCED9, NCED6 PMID:22171989
- AT3G63210 (mediator of aba-regulated dormancy protein (DUF581)): acts upstream of or within, IMP PMID:15159630 | involved in, IBA

Further genes annotated to more specific terms (15):
TT12, EMB2757, PER1, AT5G13200, CYP707A2, HAI2, AT3G02860, AT1G67890, ATCHR12, CYP707A1, CHR23, REF6, GCR1, GEA6, GPCR
